# negative regulation of protein phosphorylation (GO:0001933)

Organism: Mus musculus
Source: miEAA, GO Annotations indirect mature

microRNAs (163):
mmu-let-7b-5p, mmu-miR-10a-5p, mmu-miR-10b-5p, mmu-miR-1192, mmu-miR-124-3p, mmu-miR-126a-5p, mmu-miR-128-3p, mmu-miR-129-5p, mmu-miR-130a-3p, mmu-miR-130b-3p, mmu-miR-139-5p, mmu-miR-144-3p, mmu-miR-148a-3p, mmu-miR-148b-3p, mmu-miR-149-5p, mmu-miR-150-5p, mmu-miR-152-3p, mmu-miR-15a-5p, mmu-miR-16-5p, mmu-miR-17-5p, mmu-miR-181a-5p, mmu-miR-181b-5p, mmu-miR-183-5p, mmu-miR-1843b-5p, mmu-miR-185-5p,
mmu-miR-188-5p, mmu-miR-1897-5p, mmu-miR-18a-5p, mmu-miR-190a-5p, mmu-miR-1912-3p, mmu-miR-1933-3p, mmu-miR-1933-5p, mmu-miR-1934-5p, mmu-miR-1953, mmu-miR-1969, mmu-miR-199a-5p, mmu-miR-19a-3p, mmu-miR-19b-3p, mmu-miR-204-5p, mmu-miR-205-5p, mmu-miR-207, mmu-miR-20a-5p, mmu-miR-214-3p, mmu-miR-216a-5p, mmu-miR-217-5p, mmu-miR-218-5p, mmu-miR-21a-3p, mmu-miR-21a-5p, mmu-miR-223-3p, mmu-miR-23a-5p,
mmu-miR-24-3p, mmu-miR-26a-5p, mmu-miR-26b-5p, mmu-miR-27a-5p, mmu-miR-291a-3p, mmu-miR-294-5p, mmu-miR-295-5p, mmu-miR-297a-5p, mmu-miR-297b-3p, mmu-miR-297b-5p, mmu-miR-297c-5p, mmu-miR-298-5p, mmu-miR-29a-3p, mmu-miR-29b-2-5p, mmu-miR-29b-3p, mmu-miR-29c-3p, mmu-miR-301a-3p, mmu-miR-301b-3p, mmu-miR-3057-3p, mmu-miR-3057-5p, mmu-miR-3059-5p, mmu-miR-3064-5p, mmu-miR-3065-5p, mmu-miR-3073a-5p, mmu-miR-3082-5p,
mmu-miR-3085-3p, mmu-miR-3086-3p, mmu-miR-3090-3p, mmu-miR-3097-3p, mmu-miR-30e-5p, mmu-miR-3100-5p, mmu-miR-324-3p, mmu-miR-329-3p, mmu-miR-335-3p, mmu-miR-339-5p, mmu-miR-340-5p, mmu-miR-342-3p, mmu-miR-344d-3p, mmu-miR-344e-3p, mmu-miR-3473a, mmu-miR-34b-5p, mmu-miR-362-3p, mmu-miR-362-5p, mmu-miR-363-5p, mmu-miR-365-3p, mmu-miR-369-3p, mmu-miR-370-3p, mmu-miR-374b-5p, mmu-miR-375-3p, mmu-miR-377-3p,
mmu-miR-384-3p, mmu-miR-410-3p, mmu-miR-425-5p, mmu-miR-434-3p, mmu-miR-450b-3p, mmu-miR-466a-3p, mmu-miR-466d-3p, mmu-miR-466d-5p, mmu-miR-466e-3p, mmu-miR-466f-3p, mmu-miR-466f-5p, mmu-miR-466g, mmu-miR-466h-5p, mmu-miR-466i-5p, mmu-miR-466j, mmu-miR-466k, mmu-miR-466l-3p, mmu-miR-466l-5p, mmu-miR-466m-3p, mmu-miR-466m-5p, mmu-miR-466n-3p, mmu-miR-466o-3p, mmu-miR-466q, mmu-miR-467f, mmu-miR-467g,
mmu-miR-470-5p, mmu-miR-486a-5p, mmu-miR-494-3p, mmu-miR-495-3p, mmu-miR-499-5p, mmu-miR-5113, mmu-miR-5119, mmu-miR-5135, mmu-miR-541-5p, mmu-miR-568, mmu-miR-666-3p, mmu-miR-669c-3p, mmu-miR-669f-3p, mmu-miR-669m-3p, mmu-miR-669m-5p, mmu-miR-672-3p, mmu-miR-675-3p, mmu-miR-679-5p, mmu-miR-686, mmu-miR-687, mmu-miR-6902-3p, mmu-miR-696, mmu-miR-7008-3p, mmu-miR-7026-3p, mmu-miR-706,
mmu-miR-709, mmu-miR-717, mmu-miR-741-3p, mmu-miR-758-3p, mmu-miR-7a-1-3p, mmu-miR-7a-2-3p, mmu-miR-7a-5p, mmu-miR-7b-5p, mmu-miR-881-3p, mmu-miR-882, mmu-miR-9-5p, mmu-miR-96-3p, mmu-miR-99b-5p
